phosphatidylinositol 3-kinase regulator activity
Rattus norvegicus, Gene Ontology annotations

Modulates the activity of a phosphatidylinositol 3-kinase (PI3K). Regulatory subunits can link a PI3K catalytic subunit to upstream signaling events and help position the catalytic subunits close to their lipid substrates.

Identifier: GO:0035014
Synonyms: phosphoinositide 3-kinase regulator activity; PI3K regulator activity
Parent terms: is a kinase regulator activity
Child terms with annotated genes: phosphatidylinositol 3-kinase activator activity (5); phosphatidylinositol 3-kinase inhibitor activity (7)
Aspect: molecular function
Evidence codes: IBA biological aspect of ancestor; IMP mutant phenotype; ISO sequence orthology; ISS sequence or structural similarity

Genes annotated directly (6):
- Agap2 (ArfGAP with GTPase domain, ankyrin repeat and PH domain 2): enables, ISO
- Wdr81 (WD repeat domain 81): enables, IBA
- Atg14 (autophagy related 14): enables, IBA
- Pik3r1 (phosphoinositide-3-kinase regulatory subunit 1): enables, ISS; ISO
- Wdr91 (WD repeat domain 91): enables, IBA
- Klf4 (KLF transcription factor 4): enables, IMP PMID:19531492

Further genes annotated to more specific terms (9):
Irs1, Irs2, Lyn, Pik3ip1, Prkd1, Rubcn, Sh3glb1, Trim27, Washc1
